Tef (thyrotroph embryonic factor)
Mus musculus, TFLink, small- and large-scale evidence

Targets (4):
Acta1, Bik, Chrnb1, Myh6
